# BTB POZ

Organism: Homo sapiens
Source: Enrichr library Pfam InterPro Domains
Set type: genes whose proteins contain a domain or belong to a family
Resource: ftp://ftp.ebi.ac.uk/pub/databases/interpro/

Genes (116):
ABTB1, ABTB2, ABTB3, BACH1, BACH2, BCL6, BCL6B, BTBD1, BTBD16, BTBD17, BTBD2, BTBD3, BTBD6, BTBD7, BTBD8, BTBD9, CCIN, ENC1, GAN, GMCL1, GZF1, HIC2, IBTK, IPR013069, IVNS1ABP,
KBTBD11, KBTBD12, KBTBD2, KBTBD4, KBTBD6, KBTBD7, KBTBD8, KEAP1, KLHL1, KLHL10, KLHL11, KLHL12, KLHL13, KLHL14, KLHL15, KLHL17, KLHL18, KLHL2, KLHL20, KLHL21, KLHL22, KLHL23, KLHL24, KLHL25, KLHL26,
KLHL27, KLHL28, KLHL3, KLHL30, KLHL31, KLHL32, KLHL34, KLHL36, KLHL38, KLHL4, KLHL40, KLHL41, KLHL5, KLHL6, KLHL7, KLHL8, KLHL9, LZTR1, MYNN, NACC1, NACC2, PATZ1, RCBTB1, RCBTB2, RHOBTB1,
RHOBTB2, RHOBTB3, SLX4, SPOP, SPOPL, ZBTB1, ZBTB10, ZBTB12, ZBTB14, ZBTB16, ZBTB17, ZBTB18, ZBTB2, ZBTB20, ZBTB21, ZBTB22, ZBTB24, ZBTB25, ZBTB26, ZBTB3, ZBTB32, ZBTB33, ZBTB34, ZBTB35, ZBTB37,
ZBTB38, ZBTB39, ZBTB4, ZBTB40, ZBTB41, ZBTB43, ZBTB44, ZBTB45, ZBTB48, ZBTB49, ZBTB5, ZBTB6, ZBTB7A, ZBTB7B, ZBTB7C, ZBTB9
